# cellular response to gonadotropin-releasing hormone

Organism: Mus musculus
Source: Gene Ontology annotations
Aspect: biological process
Evidence codes: IDA direct assay; IEA electronic annotation; ISO sequence orthology

Any process that results in a change in state or activity of a cell (in terms of movement, secretion, enzyme production, gene expression, etc.) as a result of a gonadotropin-releasing hormone stimulus. Gonadotropin-releasing hormone (GnRH) is a peptide hormone responsible for the release of follicle-stimulating hormone (FSH) and luteinizing hormone (LH) from the anterior pituitary. GnRH is synthesized and released by the hypothalamus.

Genes annotated directly (7):
- Crhbp (corticotropin releasing hormone binding protein): involved in, IDA (occurs in cerebellar cortex) PMID:15976007
- Anxa5 (annexin A5): involved in, ISO
- Umodl1 (uromodulin-like 1): acts upstream of or within, IDA (occurs in oocyte; occurs in ovary) PMID:23190605
- Gnrhr (gonadotropin releasing hormone receptor): involved in, IEA
- Mgarp (mitochondria localized glutamic acid rich protein): involved in, IDA PMID:19325000
- Akr1c18 (aldo-keto reductase family 1, member C18): involved in, IEA
- Gpr173 (G-protein coupled receptor 173): involved in, IEA

Identifier: GO:0097211
Synonyms: cellular response to GnRH; cellular response to gonadotrophin-releasing hormone
Parent terms: is a cellular response to peptide hormone stimulus; is a response to gonadotropin-releasing hormone
